SARS coronavirus HB: curated Gene Ontology annotations
Source: UniProt-GOA
Evidence codes: IPI physical interaction

protein binding (molecular function, GO:0005515)
- NP (Nucleoprotein): enables, IPI with UniProtKB:P06748 (occurs in perinuclear region of cytoplasm) PMID:18243139
